Transcription factor: Zfp335 (zinc finger protein 335)
Species: Mus musculus
Database: DoRothEA, low-confidence levels D and E
Confidence scale: A (highest, curated) to E (lowest, predicted from motifs or co-expression)

Confidence E, positive mode of regulation (898):
Kcnj10, Agap3, Usp3, Cd2bp2, Gtf2h4, Zfp414, Sfswap, Klhdc4, Dele1, Supt5, Hadhb, Zdhhc8, Cdan1, Rps6ka1, Comt, Parp16, Thoc7, Dync1li2, Med29, Psmd1, Klhl13, Sgsm3, Tnni1, Vat1, Pdxdc1,
Crtc1, Pou5f2, Lamc3, Zswim8, Prom1, Dcbld2, Ankle1, Bicra, Brd2, Maea, Txnl4a, E4f1, Wdr47, Arhgef4, Lrrc41, Eif2b1, Sin3b, Skic2, Cul9, Ndufv1, Mcrs1, Faxc, Trim3, Tent4a, Ythdc2,
Slc39a13, Nxf1, Dbnl, Rest, Trim65, Bend4, Dlg5, Otud5, Gtpbp2, Cnppd1, Wdr55, P3h1, Snx14, Srsf5, LTO1, Npas2, Strn4, Xab2, Gpaa1, Rnf220, Oxa1l, Zzef1, Slco5a1, Bckdha, 9430015G10Rik,
L3mbtl2, Pofut2, Efhb, Gps2, Wrap53, Haus7, Atxn2l, F10, Duoxa1, Speg, Hormad1, Mideas, Fbln2, Top3a, Eps8l2, Srsf11, Cc2d1b, Mbd6, Egln2, Vps52, Glp1r, Rbm28, Prdx1, Cenpt, Gorab,
Gtf3c4, Cdk5rap1, Hrc, Pcnx3, Zfp512b, Srrt, Zfp7, Smpd2, Cpsf4, Adgrl1, Tubgcp2, Faap100, Dnm2, Eri3, Usp19, Exosc9, Chordc1, Sdr39u1, Rubcn, Clcn7, Sgk2, Slc25a44, Cnn3, Zfyve27, Pip4p1,
Clcn2, Man2c1, Ccdc157, Phrf1, Dgcr8, Map3k14, Ptpn23, Vps33b, Rabl6, Tfeb, Anapc5, Tjap1, Unk, Zscan25, Pyroxd2, Eif2b5, Camta2, Tnrc6c, Lrrc14, Calm1, Vps39, Nup205, Cacng3, Ryr2, Gjc3,
Fhip1b, Hmgb1, Fam222b, Slc8b1, Cmip, Btbd6, Zfp263, Nktr, Ppp1r12c, Ilf3, Cep76, Slc26a11, Rps27rt, Pmpca, Pnkp, Cabp7, Pcbd2, Tbrg4, Mad2l1bp, Usf1, Ncaph2, Htt, Pole, Mapkapk3, Trap1,
Elac2, Fbxl12, Uvssa, Mtg2, Rnf4, Sfpq, Wdr83, Tubgcp6, Brf1, Stk11ip, Exosc10, Tmem239, Nudt22, Akap8l, Bap1, Ercc3, Inca1, Htr5a, Usp12, Capn10, Hyi, Setd6, Cdc37, Skida1, Cwc25,
Slc16a10, Hps1, Fnbp4, Nbeal2, Marchf9, Cc2d1a, Abhd16a, Lrch4, Ncln, Scap, Fchsd1, Mok, Myo18a, Ctdp1, Galnt7, Rbbp5, Qtrt1, Ess2, Ankrd11, Fam174c, Tmub2, Gtf3c2, Tsnax, Kif21b, Abcf3,
Nol6, Aldh16a1, Raver2, Plppr2, Apom, Atxn7l3, Ipo8, Kdm4b, Psme4, Tbp, Egfl8, Eml3, Snrnp200, Dus1l, Nbl1, Otub1, Zfyve28, Cmtr1, Rnf126, Slc66a1, Cfl2, Setdb1, Ncor2, Vps4a, Atg4d,
Exoc3, Sertad2, Cactin, Rps6ka2, Trim11, Ciao1, Bahcc1, Zmiz2, Fbrs, Kcnj5, Hadha, Pdap1, Tbrg1, Scaf1, Trim26, Ccnl2, Tmem254, Supv3l1, Taz, Nelfa, Zfp317, Mms19, Apip, Trappc14, Rabggta,
Vax2, Lrr1, Ngef, Pigg, Bbln, Cpsf1, Dus3l, Zfp628, Pmf1, Trex2, Ndst2, Smpd4, Eif2s3y, Ints1, Cherp, Jarid2, Pals2, Elavl1, C2cd2l, Parp6, Ncoa2, Rln3, Ppp5c, Sema5b, Ice1,
Rpusd1, Krabd3, Gripap1, Szt2, Rhbdd3, Abhd17a, Sppl2b, Tmem39b, Pxdn, Mau2, Eya2, Fpgs, Supt6, Actr10, Urod, Kctd13, Tex47, Tgfbr1, Map2k3, Ints15, Anapc2, Cttn, Slc26a10, Chtf18, Tcof1,
Zxdc, Paf1, Noc4l, Pqbp1, Tmem59, Mbnl2, Gtf3c5, Lkaaear1, Yju2b, Nelfcd, Def8, Zfp865, Gatd1, Ep400, Nlrc5, Exosc5, Mink1, Ddx47, Trmt61a, Tsc2, Med16, Kif19a, Med26, Ccdc142, Tmem259,
Slc9a8, Nefh, Spg7, Mettl3, Pfas, Abcc10, Setd1b, Trim39, Vezf1, Fam181b, Mmp7, Fyn, Ift122, Pdss1, Oprl1, Ap5m1, Cldn23, Actn1, Nsun5, Gpd1, Stk25, Capn5, Rc3h2, Rpl21, Tyms,
Map3k7, Atp13a1, Mapk8ip3, Amz1, Sbf1, Adam11, Ccdc43, Tacc2, Hdac3, Exosc8, Megf8, Arhgef18, Cnot3, Plec, Kat5, Insyn2a, Epcip, Cables2, Sgsm2, Tcf25, Anks6, Cfap410, Casc3, Lypd3, Srcap,
Gpat3, Rexo1, Eme2, Taf1c, Idh3g, Kat8, Rnps1, Adpgk, Dxo, Aspscr1, Cuedc1, Fiz1, Mob4, Polg, Efemp2, Prdm10, Rbm19, Tns4, Atg2a, B3gat1, Mllt6, Or9a2, Crem, Drg2, G6pd2,
Fhod1, Ptprm, Lmf1, Wdr90, Gart, Ptcd1, Phox2a, Actr5, Paxx, Dido1, Slc75a1, Inppl1, Nsmf, Irgq, Dbt, Dmap1, Crtc2, Nelfe, Nlrx1, Ndor1, Prpf8, Pde10a, Urgcp, Sympk, Zdhhc1,
Trabd, Sgsh, Taf6l, Cfap99, Zdhhc18, Hormad2, Pno1, Gtf3c1, Psmd12, E2f4, Ddx39b, Sf3a2, Mrpl11, Chd3, Nfatc2ip, Slx4, Ckmt1, Slc12a9, Map2k7, Zfp324, Bud31, Zfp446, Rnf32, Ddx41, Plk3,
Prmt8, Polm, Tpcn2, Ddx54, Tnpo2, Mxi1, Kcnab3, Idh3b, Stard3, Hmgxb3, Mybbp1a, Pom121, Tnxb, Msto1, Eif4h, Plxnb1, Ankle2, Pold1, Atp5mg, Hdac6, Tmem94, Wtip, Nr2f1, Cdyl2, Irx6,
Atat1, Tmem131, Dennd1c, Ap2a2, Ndc1, Fzd3, Cwf19l1, Kif13a, Dvl3, Ptgr1, Sgta, Uspl1, Chfr, Gpx3, Npepl1, Mrpl38, Dok4, Arvcf, Ighmbp2, Fmnl3, Tdrp, Mzf1, Nkx3-2, Tmem222, Bag6,
Tatdn2, Mutyh, Trmu, Zfp580, Katnb1, Gcn1, Grk2, Ints11, Dhx30, Gga3, Chac1, Cyp4x1, Fbxo41, Mettl17, Zgpat, Rapgefl1, Dcaf17, Prdm15, Dnaaf10, Dnajc11, Usp1, C1qtnf1, Stam, Ecm2, Cep250,
Spns1, Prune2, Dph2, Rnasek, Rabl2, Prr14, Tmem52, Mad1l1, Flad1, Jph2, Xpnpep3, Smarcd1, Sh2b1, Clk2, Strada, Fbrsl1, Zbtb48, Med12, Dhx16, Pou4f1, Ikbkb, Rxrb, Pou3f1, Babam1, Gmeb2,
Gga1, Cdk9, Lrwd1, Arhgap45, Acap3, Pih1d1, Srrm2, AU022252, Ikbkg, Fmn2, Prkag2, Slc13a5, Pi4kb, Slc35h1, Dph1, Map6, Rnf11, Cpsf7, Fkrp, Dcaf15, Zfp513, Clk4, Phkg2, Pes1, Gpc2,
Skap1, Dmwd, Zfp653, Ddx31, Ankmy1, Ehmt2, Leng8, Slc13a2, Tmem175, Dgkq, Mllt1, Brat1, Krtap5-2, Fer1l5, Brd9, Septin9, Actr1b, Commd4, Ap4m1, Spry1, Map2k2, Krt9, Rnpepl1, Prss57, Cldn18,
Wdfy3, Usp24, Slc35b1, Colec11, Nsun2, Osbp2, Arfgap2, Defb25, Foxn4, Ehmt1, Cryab, Lemd2, Rmdn1, Zfp142, Gba2, Thap7, Rdh10, Fgfr1, Dnmt1, Pigq, Trim62, St13, Fcsk, Ewsr1, Ep300,
Nploc4, Hectd3, Pcif1, Prpf31, Vdac2, G6pdx, Mbd1, Polr2e, Cxxc1, Gbf1, Rbm39, Dgkz, Gpatch1, Rtel1, Wdr74, Kcnq3, Dph6, Vps16, Sorbs1, Dpp9, Cish, Dnhd1, Slco4a1, Drc3, Nfrkb,
Cgas, Ube2i, Lztr1, C7, Exosc2, Fbxl6, Ctxn3, Slc4a8, Gak, Trmt2a, Lsm8, Mast2, Csnk2b, Man2a2, Lasp1, Ppp6r1, Peg3, Mcu, Mogs, Thoc6, Eprs1, Myh3, Ppil2, Kxd1, Med15,
Csnk1g2, Tyk2, Stat2, Hoxd13, Rpl7, N4bp2, Zfp276, Adgrg1, Entrep2, Eva1c, Paxip1, Ly6g5b, Tbc1d24, Sf1, Asb6, Chpf2, Capn15, Cep164, Srpk3, Mtnap1, Mapkbp1, Slc22a12, Mtmr1, Acin1, Usp20,
Slc25a30, Entpd4, Phf12, Mcm7, Zfp687, Ddx51, Daxx, Ubxn11, Rps6kb2, Qtgal, Cic, Ap5z1, Zfp316, Wrap73, Prkrip1, Nsmce4a, Aaas, Cep126, Sars2, Per1, Prrc2a, Wdr45, Cdk11b, St6galnac6, Zfp202,
Pelp1, Nisch, Akap8, Git1, Hpcal1, Tcerg1, Pias3, Arfgap1, Atp2b2, Rai2, Cep104, Tmem256, Ywhah, Ppp6r2, Tcirg1, Prcc, Clasrp, Inka1, Nosip, Entpd4b, Mapk8ip2, Vps51, Dennd1b, Cdk16, Pstpip1,
Cyp2s1, Gon4l, Taldo1, Vmac, Zcchc8, Axdnd1, Ccdc57, Cabin1, Rbck1, Xrcc3, Ankrd52, Rnf31, Kcnj3, Fn3krp, Trappc5, BC017158, Fgf22, Tnfrsf17, Arhgap4, Hgs, Nup85, Fus, Atxn7, Ddr1, Ulk3,
Gigyf1, Myt1l, Sfi1, Ap1g2, Zbtb40, Tcf3, Lmf2, Poldip3, Neurl4, Zfp598, Brpf1, Mta1, Edc4, Ptges2, Med24, Ccar2, Cald1, Zbtb17, Kif1c, 2310061I04Rik, Polrmt, Tepsin, Srebf1, Uba2, Iars2,
Ppib, Tox2, U2af1l4, Pidd1, Pex16, Vars1, Smoc2, Cdk10, Mtg1, Mdc1, Son, Gps1, Psmg2, Txlnb, Adsl, Pitx1, Txnrd2, Dhh, Nrg3, Fars2, Mroh1, Pin4, Kcnk18, Ranbp3, Dnajb12,
Nphs1, Dnah17, Sec16a, Eef1g, Ptk6, Chst15, Arhgef1, Hars1, Suds3, Snapc4, C1qtnf12, Asic4, Srd5a1, Strip1, Ctc1, Ten1, Shank2, Taok2, Asxl1, Gpx1, Trpc4ap, Secisbp2, Shisa5, Lin37, Qrich1,
Acot11, Ankrd27, Arhgap17, Manba, Telo2, Mcm3ap, Gdpd3, Caskin1, Sybu, Actn3, Dhx38, Kmt2b, Tbl3, Ddx56, Rhot2, Plxnb2, Eif2s3x, Ivns1abp, Krt75, Sap30bp, Dnpep, Muc4, Tsn
